chr15 743032 762804
Gallus gallus, miEAA, miRBase Cluster precursor

microRNAs (3):
gga-mir-12226 gga-mir-1673 gga-mir-1729
